Gene set: ide
Organism: Homo sapiens
Source: Harmonizome dataset GeneRIF Biological Term Annotations
Set type: biological term
Association: gene-biological term associations from literature-supported statements describing functions of genes
Measurement: association by literature curation
insulin-degrading enzyme. This gene encodes a zinc metallopeptidase that degrades intracellular insulin, and thereby terminates insulins activity, as well as participating in intercellular peptide signalling by degrading diverse peptides such as glucagon, amylin, bradykinin, and kallidin. The preferential affinity of this enzyme for insulin results in insulin-mediated inhibition of the degradation of other peptides such as beta-amyloid. Deficiencies in this protein's function are associated with Alzheimer's disease and type 2 diabetes mellitus but mutations in this gene have not been shown to be causitive for these diseases. This protein localizes primarily to the cytoplasm but in some cell types localizes to the extracellular space, cell membrane, peroxisome, and mitochondrion. Alternative splicing results in multiple transcript variants encoding distinct isoforms. Additional transcript variants have been described but have not been experimentally verified.[provided by RefSeq, Sep 2009] (NCBI Entrez Gene Database, 3416)

Genes (14):
SST IDE PON1 MME IL1B INS APP PPARG SLC30A8 HHEX RB1 POU2F1 ITM2B IL1A
